Organism: Homo sapiens
Source: Harmonizome dataset TargetScan Predicted Nonconserved microRNA Targets
Set type: microRNA
Association: target gene-microRNA associations predicted using nonconserved miRNA seed sequences
Measurement: association by computational motif search

Genes (364):
F2RL1, FAM241A, AP3B1, IL36B, MPP7, B3GLCT, LRRC40, COG5, RSRP1, CBR1, S1PR1, SRSF9, ATP6V0A4, FCGR2C, MBD1, NEK7, TMX3, CYP7B1, LMBR1, IFT80, COXFA4, PELI1, CMPK2, ZBED11, LRRFIP1,
ZNF681, XKRX, GABRA5, MORN2, PLSCR1, NNT, PMAIP1, SPON1, SLC30A1, NEK2, NALCN, ZNF850, PCDH10, EPB41L5, COQ7, NPL, GULP1, APH1A, NR1D2, SMC5, FAM76B, KRT32, CDKL4, IQGAP2, DOK5,
CCDC28A, SYT4, FRS2, TRPM7, CYYR1, KATNBL1, RRM1, LRBA, PGM2, RFWD3, MPZL3, DLC1, SH2B3, KRT20, KMO, CR2, SLC34A1, CHD6, HNRNPH1, ELF1, SKIL, TATDN3, MAD2L1, ZNF571, CMKLR2,
MYOZ2, MIER1, PTPRK, PHF20L1, NRBF2, FCGR2A, DDHD2, TGFB2, ZNF682, RBMX, SLC52A3, CHORDC1, STS, MAGEB6, SDCBP2, ARHGAP5, TMEM196, SEPTIN11, MYOCD, WRNIP1, TRA2A, CAT, RTN4IP1, LGSN, MOAP1,
LOC100506422, CCN2, ZNF667, SGCD, TSSK1B, YME1L1, TMBIM4, MIR646HG, DNAJB14, TC2N, SVIP, DIAPH3, NFYB, TMEM209, CCL20, PPP6C, COMMD3-BMI1, LAMC1, LRIT3, USH2A, ODF2L, RPN2, SLC10A4, PDE3B, NSMCE3,
TOX, CPSF6, FAN1, BMI1, MAP2, NLN, TSEN2, COL11A2, ARHGAP17, KLHL1, MINAR1, CREBRF, NARS2, HRG, ARHGAP19, ZNF786, PRKD3, SOAT1, MRM2, DDX60, RAB2A, TMC7, CAMKMT, PPP1R2, SLCO4C1,
DDX3Y, BBS4, SMIM19, ZBTB6, PHF12, CUL4B, BLMH, RAPGEF4, GDAP1, NOM1, PAFAH1B1, POLI, LYVE1, GNE, TMEM192, ASPN, TVP23C, SNX18, ARHGAP11A, HAUS5, IGSF1, DPYD, IAPP, SLCO1B3, GOLGA6L9,
METTL2B, POPDC1, INSM1, TMEM245, ARHGAP40, TBK1, MAGI3, ADD2, ETS2, TMEM106B, ACTN2, ZNF229, FTSJ1, SLC35A3, HGSNAT, NAP1L3, FUNDC2, ZNRF2, MINDY2, ARAP3, ACP1, LEPR, ASH2L, SUPT3H, BLTP1,
VEZF1, TRAM1L1, SOX17, VPS13A, GNAI1, SLC6A6, CLK1, AICDA, CDH5, CRADD, ZNF287, FERRY3, CDC42, PCDH15, ZFAND6, ORC2, NELFCD, NRG2, SRP9, FAM216A, BET1, NAPB, ILF3, ENOX1, SOD1,
ARHGEF10, STK17B, ADNP2, BANK1, GNAS, HECA, TBC1D23, PIGN, SAMD5, CLNS1A, DCUN1D2, STEAP2, ASAP2, CRLF3, UAP1L1, PGP, LIN7C, SLC25A27, AP2B1, PASD1, VMA12, MED4, ZC3H4, PCGF6, GRM1,
TMEM123, DPH5, SORBS2, YPEL2, GLP1R, SLC1A4, CASP3, PAQR5, AP1S2, TMEM35A, TDG, MICU3, DEPDC1B, PSG1, KLHL31, P2RY14, KTN1, DSG2, ANO3, IFNGR2, CCP110, BCL2L2, ADAMTS18, LOC728392, PTPRZ1,
KCTD18, NUDT11, RAVER2, PCSK5, DCN, CCDC3, KRTAP13-1, PAN2, HEY1, CD93, SP100, EPHA3, ANKRD36B, ZNF501, ZNF280D, ARX, KLHL32, KIN, CREBL2, PDZRN4, COPS2, OCRL, AHI1, SLC46A3, BTNL9,
RPL36A, PPM1A, RECQL, KL, RESF1, SUCLA2, HNRNPDL, CIAO2A, ZMYM5, PDP1, ANXA11, HTATIP2, DOCK9, KCTD3, ESRP1, FCAMR, CAPN7, ZNF799, RAD21, TMPO, ZNF443, SPEF2, USP44, ANKRD13C, MRPS35,
IBSP, THAP5, HSF2BP, KIAA1328, ZNF549, SEPTIN3, KDF1, DERA, SPARCL1, ZDBF2, PEAR1, CPT1A, MIMS1, SLC25A43, GNG5, QKI, DYNLT3, LTBP1, SRSF10, EXOSC3, GBE1, SLC33A1, MPZL1, JMY, GJB7,
TRIM22, ZNF155, SLC44A1, XPNPEP3, STAG2, OR7A5, TTLL2, CTNNAL1, MFSD11, STK26, KLHDC10, OR9Q1, HMGB3, PRCP

Gene set: hsa-miR-4275
Link: http://www.targetscan.org/cgi-bin/targetscan/vert_70/targetscan.cgi?mirg=hsa-miR-4275
